ATF7IP
Homo sapiens, Harmonizome dataset NURSA Protein-Protein Interactions

activating transcription factor 7 interacting protein. ATF7IP is a multifunctional nuclear protein that associates with heterochromatin. It can act as a transcriptional coactivator or corepressor depending upon its binding partners (summary by Liu et al., 2009 [PubMed 19106100]).[supplied by OMIM, Nov 2010] (NCBI Entrez Gene Database, 55729)

Link: http://www.ncbi.nlm.nih.gov/gene/55729
Set type: interacting protein
Association: protein-protein associations by co-occurrence of proteins in complexes recovered using IP-MS
Measurement: protein complex by immuno-precipitation followed by mass spectrometry

Genes (10):
SETDB1, ARL14EP, CUTC, MYO1B, GOLGA2, SYCP2L, ARHGEF18, THEMIS, IPO8, RPS28
